Organism: Macaca mulatta
Source: Gene Ontology annotations
Aspect: biological process
Evidence codes: IEA electronic annotation

Genes annotated directly (1):
- SLC38A5 (solute carrier family 38 member 5): involved in, IEA

GO term: asparagine transmembrane transport
The directed movement of asparagine across a membrane.
Identifier: GO:1903713
Parent terms: is a amino acid transmembrane transport; is a nitrogen compound transport; is a carboxylic acid transmembrane transport
